Organism: Homo sapiens
Source: Harmonizome dataset CCLE Cell Line Gene Expression Profiles
Set type: cell line
Association: gene-cell line associations by differential expression of gene across cell lines
Measurement: gene expression by microarray

High expression (366):
SLC15A2 XKRX ZFY-AS1 JOSD1 CFDP1 ARF6 FUT8 PRODH PPARD NPC2 EP300 TMPRSS11E RNASE1 MRM2 KRT78 TTC9 UGP2 CYSRT1 AREL1 EML4 SNX30 PLXNB2 GLCE MAP3K9 SRPX2
SFTA2 DLG3 SLC60A1 SNTN ATOSA LDAF1 GRHL1 IL13RA1 KHNYN ALCAM TMEM87B ZPLD1 XPNPEP3 GPD2 PRSS8 MVP LOC284578 TRMT2B MAGI3 CBLB FBP1 CEACAM6 METTL27 ATL2 CUEDC1
ADGRF5 MSMB TRIP11 N4BP1 FBXO34 EIF2AK1 GIPC1 TC2N B3GALT4 PKP4 SLC6A14 NEK9 STAM2 DCUN1D3 RNF144B SLFN5 LTBP3 IL19 NKX2-1 TOX4 ACSS2 PDZD2 PPP1R9A APOL6 CROT
PHKB CADPS2 SIDT1 SPRR3 NAALADL2 CORO2A SLC39A2 GALNT12 TNFSF15 FUCA1 LINC00342 ABCA12 ITFG1 TRIOBP IQGAP1 TMED10 IVL CLDN4 CAPN8 NDRG2 GOLGA1 HS6ST2 SMG7 TRIM38 SDC1
WDR20 NEMF MTMR3 CREB3L2 PLEKHM1 RNF43 STK38 TAPBP SOS2 SPECC1L ETV3 STRN LRG1 IQCE MBOAT2 ZNF319 BTBD7 SYTL2 RNF208 RASEF CCDC160 TMOD3 KLRF1 NAPSA IFT27
PLAT ISCA2 TRIM26 CDC14B LGR6 LLGL1 ENPP5 LRRTM1 EFCAB14 EHF MGAM RGL2 CNNM1 HLA-C BCL2L15 TSC22D3 ADGRF1 ALAD KLF8 NUMB PLAAT4 USP9Y TRIM68 IL36RN ZDHHC4
WASL AGFG2 TCN1 L3MBTL2 SGPL1 NECTIN4 TJP2 PDIA4 MERTK TMC5 GALM EXOC5 CXCL17 SNX17 CST1 STYX SLC39A9 LGALSL TMPRSS13 PPP4R3B FMO5 PSEN1 RHBDL1 MPP7 ELMOD3
BRD1 RMDN3 RIPK1 DCAF5 CLDN12 FARP2 UNC5CL EFCAB11 AKAP9 GOLM2 ZNF880 B3GNT3 ZNF204P VPS41 LRRC4 KCNS3 VDR IRF2BPL CEMIP2 SUPT7L PACS2 TMEM127 PTGS2 TOGARAM1 AKT1
CBLN3 HMGXB4 ATP6V1G1 DNAH2 NET1 DHX57 RAPH1 AP1G1 DHRS9 IGHE TRAPPC6B PADI1 CYP1A1 TEAD3 ACAD8 FCRL4 FUT3 CAPNS2 BMF SLC35F5 PEX13 MICALL2 RABGAP1 DTX2 LOC152225
ALG12 GMPR2 CAMK2G TRIM39 PTAR1 TBC1D22B SLC16A2 SCEL RUNDC1 DNAL4 CEACAM7 HEATR4 CDH1 CALM2 C6orf132 YLPM1 PIP PLXNA2 RAB14 NFKBIZ FCHO2 BRD2 C15orf62 PAK6 RAB27A
CST4 DAPK1-IT1 LOC100506431 CERS6 GALNT7 TP53INP2 RNF39 SFTA3 IGFL2 ATP6V0D1 MYO5C PLEKHG4B PPBP MIPOL1 DAB2IP VAMP8 MON1B PRKCH FAM120AOS TBXT CD46 GARIN1A TANC2 RPGRIP1 ECM1
MAPK13 PCP4L1 PTBP3 CNOT11 MFSD6L CANT1 PPP1R12B RAB15 HLA-J RAB11FIP4 CYP3A7 ERG28 EXPH5 ANKFN1 REL THUMPD1 ATP13A4 MBIP SPTB MFSD11 GOLGA5 TXNDC17 SLC26A9 PSME1 ZNF839
FKBP3 POMC TLE2 AP4S1 PGCKA1 MMP15 NKX2-1-AS1 CTSS TSPAN15 PRKY AHCYL2 EVPL NCCRP1 BIRC6 SCNN1A GATAD1 CRISP3 CLTC ARHGAP12 SPATS2L RBM23 AP5M1 TP53I11 CLIC6 BEAN1
PRRC2B CAST RIMOC1 CAPN1 USP54 CPA6 PPM1B RNF141 MYO3B HLA-B BMP3 COL21A1 ZNF12 TMEM184B C1GALT1 FASTK PALB2 ATP1B1 MUC20 GKN2 FAXDC2 DNAJC5 TSPAN3 DOLPP1 H2BC10
PLA2G4A SOX4 FN3KRP WDHD1 STS STRN3 BLVRA ZNF451 ERCC6L2 PTPRH KMT2C HFE CCDC186 YWHAG TMEM62 ARHGAP20

Low expression (507):
PTDSS1, DMRT1, DCAF13, FAM216A, TEX35, PDHB, MTDH, NSMCE2, UQCRB, MC3R, SMIM43, LYG2, EIF3H, C8orf76, SYT12, JAGN1, COX6C, USP19, KRTAP9-3, FCER2, SHANK1, SPACDR, EIF1B, MED30, RPL14,
AGPAT5, RASGEF1C, PLCXD1, IMPA1, VIRMA, NACA, TPPP2, RPL30, KPLCE, NACA2, C3orf85, NRXN1, NUDT6, AMPD2, NDUFB9, RAD21, PTGDR2, CHST13, SNHG6, SLN, MS4A15, IGHV3-23, MRPS25, RANBP3L, YRDC,
DCP1A, NOS3, KCNC4, POU5F1P3, UBE2V2, SOX21, TMEM70, FGFBP2, ATOH7, COPS5, FAM131B, MKRN2, ZNF366, ATP5F1B, NEU4, C19orf81, INTS8, LINC01565, EIF3E, SLC25A32, ZFTA, RHOJ, PLEKHA4, ZNF706, COL25A1,
CROCC, OTUD6B, POLR3G, LOC100147773, ZFAT, GPAT4, HCN2, SCN11A, TMEM69, NUDCD1, PWP1, C1orf52, DYNC1LI1, DHX30, PRDM4, IGSF9B, GBX2, DERL1, ADPRS, PRAP1, SELENOK, TATDN2, ELP6, GPHA2, CERS1,
SLC45A1, CCKAR, CCDC185, ELOC, BIRC7, SPCS1, TMEM135, DPT, CAMLG, SPOCK3, PP2D1, MRPS28, GLYCTK, NYX, WDR82, CPXM1, MRPL13, DBIL5P, TAAR5, PSMA7, ATP6V1C1, MRPL15, MTERF3, ATP5PO, UBE2E1,
CELA2A, MYO3A, PUSL1, GLT8D1, ATP6V0B, EBAG9, DNAJB4, KCNH4, ANAPC5, RNF139, NACA4P, TGM1, CIMAP1A, MANF, MUTYH, TUT1, NETO1, CDH4, A1BG-AS1, CCDC51, UBR5, ZFYVE9, SIGLEC11, VDAC3, PHF13,
NDUFAF6, ATP5MC3, LAMTOR5, TGS1, HEMK1, PRDM9, BPNT2, LOC100506319, RPL15, WDR6, CHAD, ANP32E, ANKRD36BP2, FRMD7, PABPC4, NDUFS5, F5, TAF2, GCK, LINC00189, NGLY1, SS18L2, TBC1D31, MRPL42, CZIB,
LIG4, LILRB2, PCDHGB7, CACNA1B, IMPDH2, COX6B2, DNAH17, RAB29, B3GAT1, LOC727944, UTP23, LOC100506470, POLR2K, HS3ST5, SHMT2, HACL1, CHRNA3, RPL5, CCL7, DNAAF6, FRMPD4, SLC7A2, SACM1L, PTPN23, WASHC5,
ERG, TSFM, PLA2R1, CEP164, PPIF, TCAIM, ZNF740, ABCA9, YEATS2, SCAP, FSD1L, NCKAP5L, PCNT, PPP1R8, LCNL1, TAMALIN, RUSC2, RMDN1, GLIS3-AS1, RCL1, SBNO1, ISCU, SCN7A, FIBP, CMC1,
TBX2, CALCA, LARS2, RPL22L1, MSRA, TERF1, IP6K1, CRADD, SLC39A14, PPP1R1A, TSEN2, OR10A4, CCT8, ANKRD46, DEUP1, HEMGN, DPEP2, IGSF6, DVL1, ZRANB2, SPINDOC, PPP1CC, APOA2, CDC42, AZI2,
DRC3, KCND3, UBXN8, EEF1AKMT1, SPTBN4, SMIM10, PRRT1, EPB41L4A-AS1, FAM162A, DMAP1, C11orf42, ZFHX4, PFKFB4, SARNP, ODAD3, IL23R, LILRA3, MTG2, PDLIM3, KCNJ9, SLC25A38, LOC100288123, NOP56, CACNG5, CERS5,
FNTA, SF3A3, NLRP10, FMNL3, TMEM212, SCARF2, TP53TG5, PCDH11Y, ALOX12, CLDN6, INSL4, IL20, TIGD6, TMA16, FGD5-AS1, TEX264, CHCHD4, DDHD2, METTL6, ARL10, DPH3, ARMC1, TMCC2, SEL1L2, CNBD2,
RB1CC1, NOP14, SEC13, KDM2B, DENR, LSM1, MYL4, AGO2, GTF3A, BCL6B, F10, C12orf75, PKNOX2, KLK15, SLC25A3, MRPL16, ZNF707, MTNR1B, PRMT6, ASMT, ACER1, GREP1, SH2D1A, ADARB2, ADISSP,
RABGGTB, PLPPR3, CUX2, S100Z, ZZZ3, LMX1B, MROH2B, PWP2, IGHV3-73, CA4, OPRM1, ARL6IP4, MCRS1, ATP6V1H, ACTL6B, PGRMC2, KLF15, BCAN, CRABP1, UNC13A, PRSS21, PABPC3, MTSS1, ANGPTL4, TMEM68,
PIGP, CCDC8, DALRD3, FAM228A, CELA2B, COQ8A, HTR2B, MIIP, FCRLA, LOC100506325, C3AR1, CHGA, MAK16, AGXT, SNRNP35, ACP4, SPZ1, CCNG1, UTP25, LINC01555, CD163, IGLV4-60, UNC80, THAP1, SNORA72,
CUEDC2, CACNG2, ZNF80, ZMYND10, POP1, OXSM, LOC100507291, DAPK3, RXFP3, METTL8, POP5, MIR1-1HG, PNLDC1, KIZ, POLR1E, C10orf67, POMGNT1, ZMAT4, NDUFAF3, LOC284788, VSX1, PCSK1N, OXNAD1, LYPD5, CACNG1,
POU6F1, ADAMTSL1, GTF2E2, CABP1, DKKL1, GAS1, DSG1, ADGRG5, BEST2, LENEP, MRPS6, RRP1, CFP, CXCR5, DYNC1I1, MTCL3, FBN3, DFFA, PDGFRB, ACADM, POFUT2, SIRPA, PTGIR, HAVCR2, HES2,
SLC15A4, PPP1R12C, RPL28, INTS6-AS1, ARTN, PCDHB13, URB1, CABS1, GHRLOS, TFAP2D, MAB21L3, CFAP410, PCDHGC3, NDUFAF4, RPL35A, SLC25A2, MAPKBP1, LRP12, EMC3, CLASRP, USP48, GPR35, SPON1, LAMTOR3, SDHB,
ABTB1, CABP4, RAD54B, PPP1R3A, LPAR3, CAMK4, LOC100507562, ADAM30, SLC14A1, PPID, CCR10, C14orf180, ANKDD1A, LOC100507534, IKZF1, CXorf65, IDH3B, KLHL21, MNDA, TMEM201, PLEKHM2, RRP9, CYRIB, DNAAF8, TOMM20,
LOC100507634, ENHO, EPHA5, ZNF37BP, FAM53C, DRD4, MAD2L2, PSPN, PPARGC1B, SLC5A3, ABHD6, SNX22, SOD1, BOC, ARIH2, SLC39A4, RPF1, ANKRD60, LGI4, IGSF11-AS1, ABCG4, EXTL3, LOC440028, MYT1, BCL2L10,
CACNG8, PSMG1, GDF5, PCDH11X, TRAV8-1, NUDT2, EXOSC7

Gene set: HCC2935
